GO term: nuclear steroid receptor activity
Species: Danio rerio
Database: Gene Ontology annotations
Description: A nuclear receptor activity regulated by steroid binding and modulating the transcription of specific gene sets transcribed by RNA polymerase II.
Identifier: GO:0003707
Parent terms: is a nuclear receptor activity
Child terms with annotated genes: nuclear estrogen receptor activity (4)
Aspect: molecular function
Evidence codes: IBA biological aspect of ancestor; IDA direct assay; IEA electronic annotation; ISS sequence or structural similarity

Genes annotated directly (5):
- abhd2a (abhydrolase domain containing 2, acylglycerol lipase a): enables, ISS
- abhd2b (abhydrolase domain containing 2, acylglycerol lipase b): enables, ISS
- nr1i2 (nuclear receptor subfamily 1, group I, member 2): enables, IDA PMID:16197547; IDA PMID:17997857; IDA PMID:18384689
- paqr7a (progestin and adipoQ receptor family member VII, a): enables, IBA
- paqr7b (progestin and adipoQ receptor family member VII, b): enables, IDA PMID:16899559; IBA

Genes annotated directly: enables, IEA (14):
esrrga, esrrgb, rxraa, esr1, esrrb, esrra, rxrga, rxrba, rxrab, esr2a, hnf4g, rxrgb, rxrbb, esr2b

Further genes annotated to more specific terms (1):
- gper1 (G protein-coupled estrogen receptor 1)
